Organism: Mus musculus
Source: MSigDB 2026.2.Mm, Mammalian Phenotype Ontology

Members (169):
Adgra2 Aff3 Aga Ak7 Ak9 Ank2 Anp32b Ap4e1 Arfgef1 Arid1b Arl2bp Arnt2 Arx Asns Aspa Aspm Atf2 Atp1b2 Atp6ap1 Atxn1l B4galt2 B9d2 Basp1 Bbs1 Bbs2
Bbs4 Bbs5 Bbs7 Bicd2 Bloc1s2 Bola2 Brd2 Cables1 Cacna1c Ccdc39 Ccdc65 Ccno Cd247 Cdk5rap2 Cdon Cep55 Cfap206 Cfap70 Chd7 Chl1 Chn1 Clcn3 Clxn Col18a1 Col4a1
Csf1r Dennd1a Dnaaf2 Dnaaf5 Dnah5 Dscam Efcab3 Efhc1 Eif4h Eml1 Fes Fgfr2 Fgfrl1 Flvcr2 Fscn1 Fzd3 Gdpd3 Gldc Hfe Hoatz Hsd17b2 Hsf2 Htt Hydin Id4
Ift172 Immt Itgb8 Jhy Katnip Kctd13 Kdm4b Kidins220 Kif2a Kptn L1cam Lbr Lpo Lrrc4b Luzp1 Lztfl1 Map1b Mapk8ip3 Marcksl1 Maz Mkks Mks1 Morc2a Mvp Myo9a
Naa10 Ncald Nfib Nfix Nosip Npas3 Nr2e1 Nr2f1 Nrdc Odad3 Otc Pafah1b1 Patz1 Pcnt Pdcd6ip Pde11a Phgdh Plxnb2 Ppm1l Prickle1 Prnp Pros1 Ptpn20 Ptpn9 Rala
Rb1 Rnd3 Rps6ka5 Rps7 Rsph9 Scn8a Sdccag8 Sec23a Sh3pxd2a Slc17a6 Slc25a12 Smarcb1 Sox2 Spag17 Srgap3 Sspo Ssr2 Strada Tdo2 Tead1 Tgif1 Thap1 Thap11 Tmco1 Tmem138
Trim67 Trim71 Trip6 Trp53bp2 Tsku Tuba1a Tubb2b Ube3b Ulk4 Usp18 Vac14 Vangl2 Vcl Wasf1 Wdfy3 Wdr11 Zc3h14 Zfp423 Zic2

Gene set: MP_ABNORMAL_BRAIN_VENTRICLE_SIZE
any anomaly in the size of one or more of the four communicating cavities within the brain that are continuous with the central canal of the spinal cord
Exact source: MP:0013229
